# extracellularly ATP-gated monoatomic cation channel activity

Organism: Sus scrofa
Source: Gene Ontology annotations
Aspect: molecular function
Evidence codes: IBA biological aspect of ancestor; IEA electronic annotation

Enables the transmembrane transfer of a monoatomic cation by a channel that opens when ATP is bound by the channel complex or one of its constituent parts on the extracellular side of the plasma membrane.

Genes annotated directly: enables, IEA; IBA (7):
P2RX1 P2RX2 P2RX3 P2RX4 P2RX5 P2RX6 P2RX7

Identifier: GO:0004931
Parent terms: is a excitatory extracellular ligand-gated monoatomic ion channel activity; is a ATP-gated ion channel activity; is a ligand-gated monoatomic cation channel activity
